RGS6 (Homo sapiens): relations recorded in curated interaction databases

RGS6 interacts with AARSD1 (IntAct) [PMID 25036637]; CCDC85B (IntAct/BioGRID) [PMID 28514442]; DMAP1 (BIND/BioGRID/HPRD) [PMID 14734556]; DNMT1 (BioGRID/HPRD) [PMID 14734556]; GNB1 (BioGRID) [PMID 10339615]; GNB2 (BioGRID) [PMID 10339615]; GNB3 (BioGRID) [PMID 10339615]; GNB4 (BioGRID) [PMID 10339615]; GNB5 (IntAct/BioGRID/HPRD) [PMID 10339615, 10521509, 28514442, 33961781]; H2BC12L (IntAct/BioGRID) [PMID 30021884]; H2BC21 (IntAct/BioGRID) [PMID 30021884]; HMGA1 (IntAct/BioGRID) [PMID 30021884]; HSP90AA1 (BioGRID) [PMID 22939624]; HSP90AB1 (IntAct) [PMID 22939624]; PSMD2 (IntAct) [PMID 25036637]; PTGES3L-AARSD1 (IntAct) [PMID 25036637]; STMN2 (BioGRID/HPRD) [PMID 12140291]; TRIM67 (BioGRID) [PMID 36215168].
RGS6 is in a complex with DMAP1 (CORUM) [PMID 14734556]; DNMT1 (CORUM) [PMID 14734556].